cone-rod dystrophy
Homo sapiens, Enrichr library OMIM Disease

Set type: genes associated with a disease
Resource: http://www.omim.org/downloads

Genes (14):
- ABCA4 (ATP binding cassette subfamily A member 4)
- AIPL1 (AIP like 1 HSP90 co-chaperone)
- CACNA1F (calcium voltage-gated channel subunit alpha1 F)
- CORD1 (cone rod dystrophy 1 (autosomal dominant))
- CORD8 (cone rod dystrophy 8)
- CRX (cone-rod homeobox)
- GUCY2D (guanylate cyclase 2D, retinal)
- PITPNM3 (PITPNM family member 3)
- PROM1 (prominin 1)
- RAX2 (retina and anterior neural fold homeobox 2)
- RIMS1 (regulating synaptic membrane exocytosis 1)
- RPGR (retinitis pigmentosa GTPase regulator)
- RPGRIP1 (RPGR interacting protein 1)
- SEMA4A (semaphorin 4A)
